Organism: Xenopus tropicalis
Source: Alliance of Genome Resources disease annotations
Evidence codes: IEA electronic annotation

Associated genes (5):
- lmna (lamin A/C): implicated via orthology, IEA based on LMNA (Hsa), LamC (Dme), Lmna (Mmu)
- lmnb3 (lamin B3): implicated via orthology, IEA based on LamC (Dme)
- lmnb1 (lamin B1): implicated via orthology, IEA based on LamC (Dme)
- lmnb2 (lamin B2): implicated via orthology, IEA based on LamC (Dme)
- dot1l (DOT1-like histone H3K79 methyltransferase): implicated via orthology, IEA based on Dot1l (Mmu)

Disease: dilated cardiomyopathy 1A
A dilated cardiomyopathy that has material basis in mutation in the LMNA gene on chromosome 1q21.
Identifier: DOID:0110425
Synonyms: CDCD1; CMD1A; dilated cardiomyopathy, LMNA; dilated cardiomyopathy with conduction defect 1; familial dilated cardiomyopathy with conduction defect due to LMNA mutation
Parent terms: is a autosomal dominant disease; is a dilated cardiomyopathy; is a Laminopathies
